carious
Homo sapiens, Harmonizome dataset GeneRIF Biological Term Annotations

Set type: biological term
Association: gene-biological term associations from literature-supported statements describing functions of genes
Measurement: association by literature curation

Genes (11):
- CDH2 (cadherin 2)
- DSPP (dentin sialophosphoprotein)
- FHL2 (four and a half LIM domains 2)
- MMP2 (matrix metallopeptidase 2)
- DMP1 (dentin matrix acidic phosphoprotein 1)
- MMP3 (matrix metallopeptidase 3)
- TGFB3 (transforming growth factor beta 3)
- TGFB1 (transforming growth factor beta 1)
- CCN2 (cellular communication network factor 2)
- TGFB2 (transforming growth factor beta 2)
- MMP13 (matrix metallopeptidase 13)
